Organism: Mus musculus
Source: Mouse Genome Informatics, Mammalian Phenotype annotations of single-gene genotypes

Genes whose perturbation gives this phenotype (5):
- Kit (Kit proto-oncogene receptor tyrosine kinase): Kit<tm4.1Bsm>/Kit<+> PMID:22652566
- Nkx2-3 (NK2 homeobox 3): Nkx2-3<tm1Rph>/Nkx2-3<tm1Rph> PMID:10926756
- Slc4a4 (solute carrier family 4 (anion exchanger), member 4): Slc4a4<tm1Ges>/Slc4a4<tm1Ges> PMID:17192275
- Cftr (CF transmembrane conductance regulator): Cftr<tm1Cam>/Cftr<tm1Cam> PMID:1355249
- Zfp398 (zinc finger protein 398): Zfp398<em1(IMPC)Mbp>/Zfp398<em1(IMPC)Mbp>

Phenotype: small cecum
reduced size of the large sac at the ileum and large intestine junction
Identifier: MP:0009477
Synonyms: decreased cecum size; reduced caecum size; reduced cecum size; small caecum
Parent terms: is a abnormal cecum morphology
